Organism: Drosophila melanogaster
Source: Gene Ontology annotations
Aspect: molecular function
Evidence codes: IDA direct assay

Genes annotated directly (1):
- PGRP-SA (Peptidoglycan recognition protein SA): enables, IDA PMID:17024181

GO term: muramyl dipeptide binding
Interacting selectively and non-covalently, in a non-covalent manner, with muramyl dipeptide; muramyl dipeptide is derived from peptidoglycan.
Identifier: GO:0032500
Parent terms: is a monocarboxylic acid binding; is a carbohydrate derivative binding
